Gene set: apical plasma membrane
Species: Homo sapiens
Database: Harmonizome dataset COMPARTMENTS Text-mining Protein Localization Evidence Scores
Description: The region of the plasma membrane located at the apical end of the cell. (Gene Ontology, GO_0016324)
Set type: cellular component
Association: protein-cellular component associations from automated text-mining of biomedical literature
Measurement: association by text-mining

Genes (242):
AQP2, CFTR, AQP5, STX3, AVP, DNAH8, AQP3, SLC26A4, AQP7, TG, STX4, GP2, AQP4, ATP4A, SCNN1A, DUOXA2, STX2, ATP12A, AQP6, EZR, AQP1, NSF, STXBP2, FTL, FTH1,
RHCG, LRP2, AQP10, UPK1B, ANPEP, SNAP23, RAB11A, VAMP8, PIGR, COX5A, SLC9A3, UPK1A, UPK3A, CA4, UPK2, AVPR2, USP10, DPP4, NHERF1, ABCC1, AQP11, ALPG, ALPP, ALPL, SPINT1,
AQP12A, DCHS1, AQP8, SLCO4A1, RAB3D, SLC4A5, SLCO1C1, PALS1, CYS1, ANXA13, PRSS8, TROAP, FLOT2, DUOX2, TPO, RHBG, VAMP3, STXBP3, ABCC2, ABCB1, CA2, HGFAC, MFGE8, DUOX1, DUOXA1,
TJP1, RAB27A, ATP11A, CD79A, MYO5B, SGK1, MUC1, SLCO1A2, SLC12A1, CCK, SLC12A3, GAST, AGTR2, SLC1A5, ST14, HMBS, FCGRT, SYTL4, KRT20, RAB11FIP5, RAB11FIP3, KLHL3, VAMP2, PTPRO, ARF6,
RAB27B, MIP, STX1A, KCNMA1, ENPP3, PIGN, ADCY2, SLC22A20P, ATP6V1E1, MUC20, MYO5C, TALDO1, NT5E, CD164, ATP2B1, TRO, NHERF2, LAP3, RHCE, ASAP3, ATP2B4, HYI, LPO, MYOF, PDZK1,
MAL, HSPA8, ANXA10, SLC2A5, NEDD4L, ATP2B2, SLC4A1, ZNF77, ACP3, PROM1, CLMN, SCNN1B, CDC42BPB, MME, ANXA2, ALG5, SLCO1B1, SLC22A10, KCNK1, TF, ABCC4, KCNK5, SI, MSN, UMOD,
INSM1, SLC39A1, RAP2B, CBLIF, SCNN1G, SAR1A, ARF3, RAB1B, SNX18, PATJ, ALB, FAT4, RHD, USE1, RDX, OSGEP, NRG2, SLC22A9, ABCG2, TBC1D10A, TMEM38A, NRG3, STX6, STX7, CSN1S1,
CNTN1, PPL, CLIC5, RAB20, BBS9, PPP3R2, ATP6V1A, CAV1, AVIL, ABCC3, SLC6A14, INS, KCNJ1, VTI1B, FOLH1, ATP6V1B2, DMBT1, DYSF, FOXI1, B2M, SLC4A8, KIF16B, TFRC, ATP6V0A1, SLC26A7,
VIL1, DBN1, LCT, B3GALNT1, LZTS1, DECR1, SLC26A9, TRPV6, CTSE, STX8, SYTL2, COL12A1, SLC39A2, LUZP6, CDC42, RHAG, PKD2, TRPV5, P2RY2, KRT7, IFI30, PANX3, KRT13, BYSL, CLCA2,
ATP1B1, CAPZB, MPP3, KIFC3, KCNK6, CUBN, PANX1, ATP6V1B1, SLC4A4, C5AR2, KCNC4, RBP3, SLC23A1, SLCO2A1, GSN, FUT1, SLC25A16
